Gene list: chromosome, telomeric region (GO:0000781)
Species: Caenorhabditis elegans
Database: WormEnrichr library GO Cellular Component 2018
Set type: genes annotated to a Gene Ontology cellular component

Genes (18):
dna-2, mrt-1, cku-80, his-24, rpa-1, mre-11, clk-2, hmg-5, sir-2.1, orc-1, rad-50, wrn-1, hrpa-1, ceh-37, him-6, cku-70, pot-1, pot-2
